Organism: Rattus norvegicus
Source: miEAA, Published expressed tissue mature

microRNAs (233):
rno-let-7a-1-3p, rno-let-7a-5p, rno-let-7b, rno-let-7b-3p, rno-let-7c-5p, rno-let-7d, rno-let-7d-3p, rno-let-7e, rno-let-7f-5p, rno-let-7i, rno-miR-1-5p, rno-miR-100-5p, rno-miR-101a-3p, rno-miR-101b-3p, rno-miR-103-3p, rno-miR-106b-5p, rno-miR-107-3p, rno-miR-10a-5p, rno-miR-10b-3p, rno-miR-10b-5p, rno-miR-1188-3p, rno-miR-1188-5p, rno-miR-1224, rno-miR-1249, rno-miR-125a-3p,
rno-miR-125a-5p, rno-miR-125b-5p, rno-miR-126a-3p, rno-miR-126a-5p, rno-miR-127-3p, rno-miR-128-3p, rno-miR-129-1-3p, rno-miR-129-2-3p, rno-miR-129-5p, rno-miR-130a-3p, rno-miR-130b-3p, rno-miR-133b-3p, rno-miR-133c, rno-miR-134-5p, rno-miR-135a-5p, rno-miR-135b-5p, rno-miR-136-5p, rno-miR-139-3p, rno-miR-140-3p, rno-miR-140-5p, rno-miR-141-3p, rno-miR-142-3p, rno-miR-143-3p, rno-miR-145-5p, rno-miR-146a-5p,
rno-miR-146b-5p, rno-miR-148b-3p, rno-miR-150-3p, rno-miR-150-5p, rno-miR-151-5p, rno-miR-152-3p, rno-miR-154-5p, rno-miR-15b-3p, rno-miR-15b-5p, rno-miR-16-5p, rno-miR-17-5p, rno-miR-181a-5p, rno-miR-181b-5p, rno-miR-181c-5p, rno-miR-181d-5p, rno-miR-184, rno-miR-185-5p, rno-miR-186-5p, rno-miR-188-5p, rno-miR-190a-5p, rno-miR-191a-3p, rno-miR-192-5p, rno-miR-193a-3p, rno-miR-1949, rno-miR-195-5p,
rno-miR-196a-5p, rno-miR-196b-5p, rno-miR-196c-5p, rno-miR-199a-3p, rno-miR-199a-5p, rno-miR-19b-3p, rno-miR-200a-3p, rno-miR-200b-3p, rno-miR-200b-5p, rno-miR-200c-3p, rno-miR-202-3p, rno-miR-202-5p, rno-miR-204-5p, rno-miR-205, rno-miR-206-3p, rno-miR-20a-5p, rno-miR-20b-5p, rno-miR-21-5p, rno-miR-210-3p, rno-miR-211-3p, rno-miR-211-5p, rno-miR-212-3p, rno-miR-214-3p, rno-miR-216a-5p, rno-miR-216b-5p,
rno-miR-217-5p, rno-miR-219a-5p, rno-miR-22-3p, rno-miR-221-3p, rno-miR-222-3p, rno-miR-223-3p, rno-miR-23a-3p, rno-miR-23a-5p, rno-miR-23b-3p, rno-miR-24-3p, rno-miR-25-3p, rno-miR-26a-5p, rno-miR-26b-5p, rno-miR-27a-3p, rno-miR-27b-3p, rno-miR-290, rno-miR-291a-5p, rno-miR-292-5p, rno-miR-296-5p, rno-miR-298-5p, rno-miR-2985, rno-miR-29a-3p, rno-miR-29a-5p, rno-miR-29b-3p, rno-miR-29c-3p,
rno-miR-29c-5p, rno-miR-300-3p, rno-miR-300-5p, rno-miR-3085, rno-miR-30a-3p, rno-miR-30a-5p, rno-miR-30b-3p, rno-miR-30b-5p, rno-miR-30c-1-3p, rno-miR-30c-2-3p, rno-miR-30c-5p, rno-miR-30d-5p, rno-miR-30e-3p, rno-miR-30e-5p, rno-miR-320-3p, rno-miR-322-5p, rno-miR-324-3p, rno-miR-324-5p, rno-miR-327, rno-miR-328a-3p, rno-miR-328a-5p, rno-miR-330-3p, rno-miR-331-3p, rno-miR-331-5p, rno-miR-338-3p,
rno-miR-341, rno-miR-342-3p, rno-miR-345-3p, rno-miR-345-5p, rno-miR-347, rno-miR-34a-5p, rno-miR-34b-5p, rno-miR-351-3p, rno-miR-352, rno-miR-3544, rno-miR-3546, rno-miR-3547, rno-miR-3549, rno-miR-3557-3p, rno-miR-3558-3p, rno-miR-3562, rno-miR-3564, rno-miR-3573-3p, rno-miR-3580-3p, rno-miR-3584-5p, rno-miR-3588, rno-miR-3593-3p, rno-miR-3593-5p, rno-miR-365-3p, rno-miR-369-5p,
rno-miR-370-3p, rno-miR-375-3p, rno-miR-378a-3p, rno-miR-378a-5p, rno-miR-381-3p, rno-miR-381-5p, rno-miR-383-5p, rno-miR-409a-3p, rno-miR-421-3p, rno-miR-423-5p, rno-miR-429, rno-miR-431, rno-miR-433-5p, rno-miR-451-5p, rno-miR-466b-2-3p, rno-miR-466b-3p, rno-miR-466b-5p, rno-miR-483-3p, rno-miR-483-5p, rno-miR-484, rno-miR-490-5p, rno-miR-493-3p, rno-miR-494-3p, rno-miR-497-5p, rno-miR-500-3p,
rno-miR-511-3p, rno-miR-532-5p, rno-miR-539-5p, rno-miR-547-3p, rno-miR-582-3p, rno-miR-582-5p, rno-miR-652-3p, rno-miR-652-5p, rno-miR-664-2-5p, rno-miR-664-3p, rno-miR-666-5p, rno-miR-667-3p, rno-miR-672-5p, rno-miR-678, rno-miR-702-3p, rno-miR-743a-3p, rno-miR-760-3p, rno-miR-760-5p, rno-miR-770-3p, rno-miR-7a-5p, rno-miR-7b, rno-miR-872-5p, rno-miR-874-3p, rno-miR-877, rno-miR-883-5p,
rno-miR-92a-3p, rno-miR-92b-3p, rno-miR-93-5p, rno-miR-96-5p, rno-miR-98-5p, rno-miR-99a-5p, rno-miR-99b-3p, rno-miR-99b-5p

microRNA set: Pancreas
